Organism: Mus musculus
Source: Alliance of Genome Resources curated wild-type expression
Aspect: anatomical structure

Genes expressed here (2):
- Mir140 (microRNA 140): (TS22, RNA in situ) PMID:16828749
- Gli1 (GLI-Kruppel family member GLI1): (TS22, RNA in situ) PMID:9152005

Structure: hindlimb digit 4 phalanx cartilage condensation
Identifier: EMAPA:18122
Parent terms: is a hindlimb phalanx cartilage condensation; part of hindlimb digit 4 mesenchyme
